Transcription factor: CREB3 (cAMP responsive element binding protein 3)
Species: Homo sapiens
Database: ChEA3 tissue library, all tissues
Content: genes co-expressed with the factor in samples of this tissue

Co-expressed genes (300):
ARF4 POMGNT1 ZNF875 TAB1 RP11-399E6.2 FBXO6 AC009474.2 NIFK KDELR2 HIC1 RHOC SEC13 RPS12P18 ABI3 RP11-464D20.2 RPL31P3 MLF2 OLFML2A PSMD8 NIFKP3 RP11-321A17.3 GTF2F2P1 MYDGF EIF6 RHBDD2
RABAC1 NPRL2 ZNF212 MSTO1 CAVIN3 NDUFB2 CUTA TNFRSF12A S100A16 SMIM29 C10orf55 RPS8P10 SGTA YIF1A ATP5F1B PRAF2 MANBAL MAGED1 AC090945.1 BABAM1 PHLDA2 CD63 PSMC4 ATP5MC2P4 CD163L1
MYL6 BCAP31 POLR2E TGFB1I1 GPX4 RP11-286H14.4 RPSAP19 LGALS1 NRBP1 RPL23AP91 JOSD2 SELENOM POLR2MP1 NELFE PPP2R1A SRP54 ADRM1 STX18 ZNF142 RTL8C COPE YIPF3 RTL8A ALKBH3 NUBP2
P4HA2 C11orf24 DIABLO RPL36AP21 AP2S1 S100A13 CNPY2 BUD31 NXT1 NDUFS8 YIPF5 KCTD10 ILK CFL1 BSCL2 SLC39A13 ARF1 RRAGA FTSJ1 CLTA MCRIP1 SCAMP3 RP4-631H13.6 COPB2 S100A3
PSMD13 SARS1 POLR2L MAGED2 DAD1 AC002398.9 STK10 GOSR2 PDLIM4 PRDX5 TDRD7 AC108059.2 TPI1 MAP1LC3B FAM114A1 RP11-522B15.1 GBA1 PSMC3 SDR39U1 TRAPPC3 IDI1 RNH1 COPS6 STRAP PSMD2
TMEM147 PRSS23 PFN1P11 ARL2BP PLD3 BLCAP RP11-983G14.3 RPL27AP AC027612.6 PEF1 DGCR6L RAB1A ITGB1BP1 RPL23AP17 PIGV PSMB6 COPG1 PSMA7 HM13 SELENOS SPANXB1 TMEM205 ERI3 SPMAP2L PSME3
TBCB ZNF444 TFG GET3 MORF4L2 PLP2 MAGEH1 CIAO2B CHID1 DSTN TMEM208 PPP1R11 ANXA2 CHLSN PFN1P10 RUVBL2 RPS12P23 MICOS13 VKORC1 RP3-509L4.3 FAM50A VDAC2 CCDC124 PPIC KDELR3
ARPC1A AP2M1 RAB34 SEC31A ACBD5 CD59 PRDX4 DNPEP CHCHD2 MEA1 LUZP6 DDRGK1 TSG101 RP11-561C5.4 DRAP1 ANAPC11 GALE EMC4 CST2 INTS12 IGFBP6 MRPL14 ATG101 TMEM171 APBB3
FAM32A PLIN3 CDC42EP2 VEGFB TUBB6 MIF NDUFAF3 RRAS CST1 IDH3G FKBP1A PLEK2 BCKDK DDOST HGS MRPL55 MRPS24 NUDC MED10 TMED2 NT5E NTMT1 GUK1 YIF1B HSPA6
TAX1BP3 POLD2 S100A11 TUBG1 DNTTIP1 UQCRC1 TMEM14C CAVIN1 PDLIM7 YIPF2 ARL1 ELOF1 RTL8B FDX2 ALDOA SURF4 XAGE1A MCF2 CRIPT OR1F1 CACFD1 ANXA5 DCTN3 ATP6V0D1 SBDS
KIFBP EXOSC4 PARD6A CDK5 APCDD1L SCFD2 MPZL1 RPL14P3 MARS1 C19orf33 LMAN2 GLCCI1 LMNA PIGT TRMT112 CHMP2A MRFAP1 ERCC2 TUBB2A TMED9 ATP6AP2 ALKBH7 TM9SF1 TMEM219 YWHAQ
DUSP14 SDSL GET1 SHISA5 RP1-106C24.1 AAMP GABARAP ATP6V1F AURKAIP1 RPL36AL ADPRS TECR BNIP3 PJA1 MRPL28 TRIM17 LAYN EEFSEC CALU ERGIC3 ATP6V0B PLAU DCTN2 DNAJB1 S100A10
